Progressive multifocal leukoencephalopathy
Homo sapiens, Enrichr library Jensen DISEASES

Set type: genes associated with a disease
Resource: http://diseases.jensenlab.org/

Genes (18):
CARTPT, CCDC6, CD8A, FEZ1, GCN1, HTR2A, IFNB1, IGBP1, ITGA4, MBP, MXD4, NFATC3, NGLY1, PURA, SELL, SPIB, TBXT, UNC119
